PKM
Homo sapiens, miEAA, NPInter precursor

microRNAs (5):
hsa-mir-1260b, hsa-mir-1301, hsa-mir-222, hsa-mir-30c-1, hsa-mir-320a
